Organism: Homo sapiens
Source: singleCellBase
Tissue: Prostate

Markers, PMID 33420488 (4):
- KRT14 (keratin 14)
- KRT19 (keratin 19)
- KRT5 (keratin 5)
- TP63 (tumor protein p63)

Cell type: Basal intermediate cells, Prostate
Papers: Single-cell analysis reveals transcriptomic remodellings in distinct cell types that contribute to Human prostate cancer progression
